Organism: Homo sapiens
Source: Gene Ontology annotations
Aspect: biological process
Evidence codes: IC inferred by curator; IDA direct assay; IEA electronic annotation; IMP mutant phenotype; ISS sequence or structural similarity; TAS traceable author statement

Genes annotated directly (17):
- ABCA1 (ATP binding cassette subfamily A member 1): involved in, IMP PMID:10431236; IEA
- ABCA5 (ATP binding cassette subfamily A member 5): involved in, IC PMID:20382126; IEA
- ABCG1 (ATP binding cassette subfamily G member 1): involved in, ISS; IEA
- APOA1 (apolipoprotein A1): involved in, IMP PMID:15464323
- APOA2 (apolipoprotein A2): involved in, IDA PMID:14967812
- APOA4 (apolipoprotein A4): involved in, IDA PMID:3095477
- APOC2 (apolipoprotein C2): involved in, IC PMID:15778093
- APOC3 (apolipoprotein C3): involved in, IC PMID:17438339
- APOE (apolipoprotein E): involved in, IDA PMID:8127890
- APOM (apolipoprotein M): involved in, ISS PMID:15793583
- CES1 (carboxylesterase 1): involved in, IMP PMID:18599737; IMP (occurs in macrophage) PMID:18762277
- CETP (cholesteryl ester transfer protein): involved in, IC PMID:7583561; IEA
- CLU (clusterin): involved in, TAS PMID:16682745
- LCAT (lecithin-cholesterol acyltransferase): involved in, IDA PMID:4335615
- LIPC (lipase C, hepatic type): involved in, IC PMID:14531818
- LIPG (lipase G, endothelial type): involved in, IMP PMID:19136670
- SCARB1 (scavenger receptor class B member 1): involved in, IDA PMID:9211901; IEA

GO term: reverse cholesterol transport
The directed movement of peripheral cell cholesterol, cholest-5-en-3-beta-ol, towards the liver for catabolism.
Identifier: GO:0043691
Parent terms: is a cholesterol transport
